Gene list: Timothy syndrome
Species: Homo sapiens
Database: Enrichr library DisGeNET
Set type: genes associated with a disease
Resource: https://www.disgenet.org

Genes (21):
- OGA (O-GlcNAcase)
- TP53 (tumor protein p53)
- ST14 (ST14 transmembrane serine protease matriptase)
- CACNA1F (calcium voltage-gated channel subunit alpha1 F)
- TYMS (thymidylate synthetase)
- DHDDS (dehydrodolichyl diphosphate synthase subunit)
- CALM2 (calmodulin 2)
- UBE3B (ubiquitin protein ligase E3B)
- PEX13 (peroxisomal biogenesis factor 13)
- HEXD (hexosaminidase D)
- CACNA1C (calcium voltage-gated channel subunit alpha1 C)
- CYP1A2 (cytochrome P450 family 1 subfamily A member 2)
- SHOX (SHOX homeobox)
- CALM3 (calmodulin 3)
- CALM1 (calmodulin 1)
- HEXA (hexosaminidase subunit alpha)
- VDI (vesicular stomatitis virus defective interfering particle suppression)
- GH1 (growth hormone 1)
- SPINT1 (serine peptidase inhibitor, Kunitz type 1)
- CHPT1 (choline phosphotransferase 1)
- TH (tyrosine hydroxylase)
